Organism: Danio rerio
Source: Gene Ontology annotations
Aspect: biological process
Evidence codes: IEA electronic annotation; IGI genetic interaction; IMP mutant phenotype; ISS sequence or structural similarity

Genes annotated directly (9):
- sned1 (sushi, nidogen and EGF-like domains 1): involved in, IEA
- fgfr2 (fibroblast growth factor receptor 2): acts upstream of or within, IMP PMID:37783119
- shha (sonic hedgehog signaling molecule a): acts upstream of or within, IGI with shhb PMID:15539490; IMP PMID:15539490 | involved in, IEA
- mettl3 (methyltransferase like 3): involved in, ISS
- her8a (hairy-related 8a): acts upstream of or within, IMP PMID:21541299
- mettl14 (methyltransferase 14, N6-adenosine-methyltransferase non-catalytic subunit): involved in, ISS
- ihhb (Indian hedgehog signaling molecule b): involved in, IEA
- shhb (sonic hedgehog signaling molecule b): acts upstream of or within, IGI with ZFIN:ZDB-GENO-010426-2 PMID:15539490 | involved in, IEA
- her2 (hairy-related 2): acts upstream of or within, IMP PMID:25446033

Further genes annotated to more specific terms (89):
mmp28, myrf, slitrk2, cspg5a, glrx2, kirrel1a, ypel3, lamb2, notch1a, csf1ra, sbf1, dock8, adcy6a, foxd3, csf1rb, cntf, sox9a, myo6b, kmt2a, metrn, erbb3b, apcdd1l, dcaf8, znf16l, chd7,
adgrg6, fat1b, gpr17, xirp1, xpr1b, prmt6, fmnl2b, cadm2b, adgrg1, egr2b, cacnb2a, cdc73, nrros, fgf3, nphs1, timp2b, plp1b, smo, mib1, cux2b, slc16a2, lamb4, nkx2.2a, map1ab, tenm4,
sulf2a, seraf, pes1, egr1, pals2b, tmem163a, dctn2, fgf16, fgf8a, cadm4, tmem163b, leo1, gle1, il7r, sumf1, sypb, sash1a, dock1, abcd1, cadm1a, adcy6b, slc7a7, fgf19, cdhr1a, hmgcs1,
pard3ab, nf1b, foxa2, itgb1a, nlrc3l, gjb1b, f8, hdac1, cdh2, sptbn5, olig1, ptprz1a, nsfa, lama2

GO term: gliogenesis
The process that results in the generation of glial cells. This includes the production of glial progenitors and their differentiation into mature glia.
Identifier: GO:0042063
Synonyms: glial cell generation
Parent terms: is a neurogenesis
Child terms with annotated genes: glial cell migration (5); glial cell differentiation (90); glial cell proliferation (1); oligodendrocyte progenitor proliferation (2)
